Organism: Macaca mulatta
Source: Gene Ontology annotations
Aspect: biological process
Evidence codes: IEA electronic annotation

Genes annotated directly (1):
- NRP2 (neuropilin 2): involved in, IEA

GO term: facioacoustic ganglion development
The process whose specific outcome is the progression of an acoustico-facial VII-VIII ganglion complex over time, from its formation to the mature structure.
Identifier: GO:1903375
Synonyms: acoustico-facial VII-VIII ganglion complex development; acousticofacial ganglion development; facio-acoustic ganglion complex VII-VIII development; facio-acoustic ganglion development; facio-acoustic VII-VIII ganglion complex development
Parent terms: is a cranial ganglion development
